Organism: Homo sapiens
Source: Harmonizome dataset CTD Gene-Chemical Interactions
Set type: chemical
Association: gene-chemical associations by manual literature curation
Measurement: association by literature curation

Genes (76):
- ACACA (acetyl-CoA carboxylase alpha)
- ADRB1 (adrenoceptor beta 1)
- ADRB2 (adrenoceptor beta 2)
- ADRB3 (adrenoceptor beta 3)
- AKT1 (AKT serine/threonine kinase 1)
- APP (amyloid beta precursor protein)
- BAD (BCL2 associated agonist of cell death)
- BAX (BCL2 associated X, apoptosis regulator)
- BCL2 (BCL2 apoptosis regulator)
- BCL2L1 (BCL2 like 1)
- CASP3 (caspase 3)
- CAT (catalase)
- CCNA2 (cyclin A2)
- CCND1 (cyclin D1)
- CCNE1 (cyclin E1)
- CDKN1A (cyclin dependent kinase inhibitor 1A)
- CDKN1B (cyclin dependent kinase inhibitor 1B)
- CHEK1 (checkpoint kinase 1)
- CPT1A (carnitine palmitoyltransferase 1A)
- CSK (C-terminal Src kinase)
- CYP11A1 (cytochrome P450 family 11 subfamily A member 1)
- CYP17A1 (cytochrome P450 family 17 subfamily A member 1)
- CYP2C9 (cytochrome P450 family 2 subfamily C member 9)
- CYP2E1 (cytochrome P450 family 2 subfamily E member 1)
- DIO1 (iodothyronine deiodinase 1)
- DIO2 (iodothyronine deiodinase 2)
- DIO3 (iodothyronine deiodinase 3)
- EGF (epidermal growth factor)
- FGF18 (fibroblast growth factor 18)
- FGF2 (fibroblast growth factor 2)
- FGF9 (fibroblast growth factor 9)
- FGFR1 (fibroblast growth factor receptor 1)
- GAP43 (growth associated protein 43)
- GH1 (growth hormone 1)
- GJA1 (gap junction protein alpha 1)
- GSTA2 (glutathione S-transferase alpha 2)
- GSTP1 (glutathione S-transferase pi 1)
- H2AX (H2A.X variant histone)
- IGF1 (insulin like growth factor 1)
- ITGAM (integrin subunit alpha M)
- LDLR (low density lipoprotein receptor)
- MAPK1 (mitogen-activated protein kinase 1)
- MAPK3 (mitogen-activated protein kinase 3)
- MBP (myelin basic protein)
- MMP2 (matrix metallopeptidase 2)
- MPO (myeloperoxidase)
- NCOA1 (nuclear receptor coactivator 1)
- NCOR1 (nuclear receptor corepressor 1)
- NCOR2 (nuclear receptor corepressor 2)
- NFKB1 (nuclear factor kappa B subunit 1)
- NRGN (neurogranin)
- NT5E (5'-nucleotidase ecto)
- P4HB (prolyl 4-hydroxylase subunit beta)
- PCNA (proliferating cell nuclear antigen)
- POLD3 (DNA polymerase delta 3, accessory subunit)
- PPARA (peroxisome proliferator activated receptor alpha)
- PRL (prolactin)
- PSCA (prostate stem cell antigen)
- RELA (RELA proto-oncogene, NF-kB subunit)
- RPA2 (replication protein A2)
- S100A6 (S100 calcium binding protein A6)
- SERPINA7 (serpin family A member 7)
- SIRT1 (sirtuin 1)
- SREBF1 (sterol regulatory element binding transcription factor 1)
- STAT1 (signal transducer and activator of transcription 1)
- SULT1A1 (sulfotransferase family 1A member 1)
- SULT1A3 (sulfotransferase family 1A member 3)
- SULT4A1 (sulfotransferase family 4A member 1)
- TGFB1 (transforming growth factor beta 1)
- THRA (thyroid hormone receptor alpha)
- THRB (thyroid hormone receptor beta)
- TNF (tumor necrosis factor)
- TNFRSF9 (TNF receptor superfamily member 9)
- TRAF1 (TNF receptor associated factor 1)
- TSHB (thyroid stimulating hormone subunit beta)
- TTR (transthyretin)

Gene set: Triiodothyronine
Link: http://ctdbase.org/detail.go?type=chem&acc=D014284
